Curated Gene Ontology annotations of one organism
Evidence codes: EXP inferred from experiment; IDA direct assay; IPI physical interaction; ISS sequence or structural similarity; TAS traceable author statement

ganglioside GT1b binding (molecular function, GO:1905576)
- botA (Botulinum neurotoxin type A): enables, IDA PMID:14731268

metalloendopeptidase activity (molecular function, GO:0004222)
- botB (Botulinum neurotoxin type B): enables, EXP PMID:1331807
- botE (Botulinum neurotoxin type E): enables, EXP PMID:9886085; enables, EXP PMID:8243676; enables, EXP PMID:8294407
- botG (Botulinum neurotoxin type G): enables, EXP PMID:7910017
- CBB2_0680 (Botulinum neurotoxin type X): enables, EXP PMID:28770820
- botF (Botulinum neurotoxin type F): enables, EXP PMID:8197120; enables, EXP PMID:8505288
- botA: enables, EXP PMID:8243676; enables, EXP PMID:10694409; enables, EXP PMID:7578132

protein binding (molecular function, GO:0005515)
- bont (Botulinum neurotoxin D/C protein): enables, IPI with UniProtKB:P29101 PMID:23932591
- botB: enables, IPI with UniProtKB:P29101 PMID:16545378; enables, IPI with UniProtKB:P46097 PMID:17167418; enables, IPI with UniProtKB:P29101 PMID:17167421
- ant (Non-toxic nonhemagglutinin type A): enables, IPI with UniProtKB:A5HZZ4 PMID:24948737
- F (Neurotoxin type F): enables, IPI with UniProtKB:P63027 PMID:19543288
- D2KHQ9 (Botulinum neurotoxin type F): enables, IPI with UniProtKB:P63027 PMID:22172278
- botA: enables, IPI with UniProtKB:Q9Z2I6 PMID:16545378; enables, IPI with UniProtKB:Q496J9 PMID:24240280; enables, IPI with UniProtKB:Q02563 PMID:24583011

transmembrane protein transporter activity (molecular function, GO:0008320)
- botB: enables, EXP PMID:20233039
- botE: enables, EXP PMID:20233039; enables, TAS
- botG: enables, TAS
- botF: enables, TAS
- botA: enables, EXP PMID:20233039

zinc ion binding (molecular function, GO:0008270)
- botB: enables, IDA PMID:1429690
- botE: enables, IDA PMID:1429690
- botA: enables, IDA PMID:1429690

symbiont-mediated disruption of host mucosa (biological process, GO:0141139)
- Q45847 (ADP ribosyltransferase domain-containing protein): involved in, EXP PMID:28800062

symbiont-mediated suppression of host exocytosis (biological process, GO:0141157)
- botA: involved in, EXP PMID:17185412

extracellular region (cellular component, GO:0005576)
- botB: located in, EXP PMID:3139097
- botG: located in, EXP PMID:74236
- CBB2_0680: located in, ISS
- botF: located in, ISS
- botA: located in, EXP PMID:6370252; located in, EXP PMID:7592120

Organism: Clostridium botulinum
